Set: Hepatitis C, Chronic
Species: Homo sapiens
Database: Harmonizome dataset dbGAP Gene-Trait Associations
Set type: trait
Association: gene-trait associations curated from genetic association studies
Measurement: genetic association by data aggregation from genome-wide association and other genetic association studies

Genes (7):
DDRGK1, DEPDC5, DNAAF9, EFCAB14, SLC22A3, DNASE2B, CWH43
